Structure: denticle field primordium
Species: Drosophila melanogaster
Database: Alliance of Genome Resources curated wild-type expression
Description: Primordium of the denticle field of the dorsal closure embryo that will give rise to the larval denticle fields.
Identifier: FBbt:00016011
Synonyms: P DenBl
Parent terms: is a developing embryonic structure; is a primordium; is a ventral ectoderm derivative; part of dorsal closure embryo

Genes expressed here (3):
- ovo (ovo): (embryonic stage 14, RNA in situ) PMID:10421370; (embryonic stage 15, RNA in situ) PMID:10421370; 1 more
- dsx-c73A (doublesex cognate 73A): (embryonic stage 15, immunohistochemistry) PMID:15901661
- Vdup1 (Vitamin D[[3]] up-regulated protein 1): (embryonic stage 13, immunohistochemistry) PMID:18262515
